Factor: M1BP (Motif 1 Binding Protein)
Species: Drosophila melanogaster
Database: GTRD 18.06
Method: at least one ChIP-seq meta-cluster of the factor in the promoter, -1000 to +100 bp from the transcription start site

Bound genes (2713):
128up, 14-3-3epsilon, 5PtaseI, Aatf, Abi, Abl, Acadvl, Acat2, Acbp1, ACC, Acf, Ack-like, Acsl, Act42A, ACXD, Ada2a, Ada3, Adar, Adat1, Adck5, ADD1, Adf1, AdipoR, Adk2, adp,
Adsl, Adss, Aef1, Afg3l2, ago, agt, AhcyL1, AIF, AIMP1, AIMP2, Akap200, akirin, Akt, Alas, Aldh-III, Alg1, Alg2, alien, alpha-Catr, alpha-Man-Ia, alpha-Man-Ib, alpha-Spec, alphaSnap, alphaTub84B, alphaTub84D,
Als2, alt, AMPdeam, Amph, amx, ana1, ana3, anchor, Ankrd49, AnxB11, AP-1gamma, AP-1mu, AP-2alpha, AP-2mu, Apc, APC10, aPKC, apolpp, app, Aps, Aptx, Arc42, Archease, Arf6, Arfip,
Arfrp1, Argk2, ArgRS-m, ari-1, Arl5, Arl6IP1, Arl8, armi, Arp1, Arp8, Arpc1, Arpc3B, Arpc4, Arpc5, arr, Ars2, Arv1, Asciz, asf1, ash1, ash2, Ask1, AsnRS-m, asp, AspRS-m,
asRNA:CR43425, asRNA:CR43463, asRNA:CR43467, asRNA:CR43470, asRNA:CR43889, asRNA:CR43933, asRNA:CR44067, asRNA:CR44367, asRNA:CR44512, asRNA:CR44807, asRNA:CR44989, asRNA:CR45162, asRNA:CR45264, asRNA:CR45912, asRNA:CR45925, asRNA:CR46263, Atac2, Atac3, Atat, Ate1, Atg1, Atg18b, Atg2, Atg3, Atg7,
Atg8a, ath, atl, atms, atos, Atox1, ATPCL, ATPsynC, ATPsynCF6, ATPsynD, ATPsyndelta, ATPsynF, ATPsynG, aurB, aus, awd, Axud1, B4, B52, babo, baf, Baldspot, Bap111, barc, baz,
bbc, BBIP1, BBS1, bc10, BCL7-like, Bdbt, BEAF-32, Bem46, Bet1, beta-PheRS, beta-Spec, beta3GalTII, beta4GalT7, betaCOP, betaGlu, betaTub56D, Bgb, BHD, BicD, bigmax, Bin1, bisc, blanks, Blm, Blos4,
blw, bmm, BNIP3, bocks, bol, bon, Boot, bora, BORCS6, BORCS7, borr, Brd8, Bre1, Brms1, brn, Brr2, brun, brv3, bsd, bsf, Bsg, bsk, BTBD9, BtbVII, Btk,
Btnd, bug, BuGZ, bun, bur, bwa, Bx, Bx42, c(2)M, c11.1, c12.1, c12.2, C3G, ca, Cad87A, Cadps, Caf1-105, Caf1-55, cag, cal1, Calr, CanB2, Cand1, capt, car,
CASK, casp, cbc, Cbl, CCDC53, CCT4, CCT5, CCT6, CCT7, CD98hc, Cdc27, Cdc45, Cdc5, Cdc7, CdGAPr, cdi, Cdk12, cdm, Cds, Ced-12, Cen, CenB1A, CenG1A, Cep164, Cerk,
cg, CG10011, CG10053, CG10055, CG10077, CG10137, CG10151, CG10214, CG10265, CG10333, CG10338, CG10343, CG10375, CG10376, CG10383, CG10405, CG10413, CG10431, CG10444, CG10466, CG10492, CG10516, CG10561, CG10565, CG10576,
CG10581, CG10584, CG10602, CG10616, CG10638, CG10646, CG10681, CG10731, CG10738, CG10747, CG10803, CG10859, CG10874, CG10898, CG10907, CG10931, CG10979, CG10984, CG1103, CG1105, CG11089, CG11125, CG11170, CG11247, CG11248,
CG11267, CG11307, CG11333, CG11334, CG11367, CG11398, CG11403, CG11436, CG11444, CG11474, CG11537, CG11562, CG11563, CG11593, CG11596, CG1161, CG11617, CG11638, CG11658, CG1172, CG11723, CG11755, CG11777, CG11788, CG11808,
CG11858, CG11882, CG11885, CG11906, CG11983, CG11986, CG11999, CG12016, CG12024, CG12025, CG12054, CG12065, CG12084, CG12091, CG12093, CG12104, CG12112, CG12123, CG12128, CG12159, CG12213, CG12219, CG12253, CG12259, CG12279,
CG1233, CG1236, CG12384, CG12499, CG12576, CG1265, CG1275, CG12795, CG12848, CG12883, CG12909, CG12929, CG12942, CG12945, CG12948, CG13001, CG13014, CG13032, CG1307, CG13123, CG13177, CG13192, CG13204, CG13295, CG13334,
CG13344, CG13384, CG13398, CG13430, CG1344, CG13484, CG13531, CG13551, CG13560, CG1360, CG13605, CG13623, CG13625, CG13630, CG13671, CG13690, CG13692, CG1371, CG13760, CG13766, CG13784, CG13807, CG13917, CG13955, CG13970,
CG14005, CG14036, CG14043, CG14074, CG14174, CG1418, CG14230, CG14232, CG14244, CG14252, CG14270, CG14292, CG14408, CG14411, CG14440, CG14441, CG14450, CG14464, CG14478, CG14545, CG14562, CG14621, CG14630, CG14657, CG14710,
CG14712, CG14715, CG14721, CG14722, CG14757, CG14767, CG14805, CG14817, CG14818, CG14829, CG1486, CG14864, CG14968, CG14971, CG14985, CG14995, CG15012, CG15014, CG15042, CG15047, CG15107, CG15111, CG15118, CG1513, CG15208,
CG1529, CG1532, CG15347, CG15356, CG15362, CG1542, CG15465, CG15514, CG15528, CG15530, CG15533, CG15601, CG1571, CG15715, CG15717, CG15742, CG15747, CG1575, CG1578, CG1582, CG15891, CG15892, CG15912, CG15914, CG15922,
CG15923, CG1598, CG1620, CG1622, CG1637, CG1677, CG16787, CG16863, CG16865, CG16868, CG16888, CG16896, CG16903, CG16935, CG16953, CG16972, CG16974, CG16989, CG17002, CG1703, CG17078, CG17163, CG17168, CG17186, CG17202,
CG17271, CG17272, CG17327, CG17328, CG17385, CG17490, CG1750, CG17568, CG17593, CG17598, CG17600, CG1764, CG17660, CG17681, CG17721, CG17734, CG17746, CG17754, CG17816, CG17841, CG17855, CG17977, CG18011, CG18048, CG18081,
CG1812, CG18170, CG18178, CG18213, CG18259, CG18343, CG18508, CG18528, CG18659, CG18661, CG18870, CG1902, CG1910, CG1943, CG1965, CG1983, CG1998, CG2006, CG2059, CG2100, CG2116, CG2162, CG2202, CG2211, CG2218,
CG2247, CG2260, CG2321, CG2614, CG2617, CG2685, CG2694, CG2712, CG2767, CG2852, CG2887, CG2909, CG2931, CG2972, CG2991, CG2993, CG30001, CG30015, CG30016, CG30096, CG30103, CG30109, CG30156, CG3021, CG30291,
CG3032, CG30338, CG30392, CG30394, CG30414, CG30423, CG30428, CG3045, CG30467, CG30484, CG30496, CG30503, CG3071, CG3085, CG3104, CG31122, CG31125, CG31141, CG31211, CG31223, CG31278, CG31344, CG31365, CG31368, CG31381,
CG31457, CG31493, CG31550, CG31635, CG31636, CG31637, CG31638, CG31650, CG31717, CG31789, CG3198, CG32061, CG32066, CG32099, CG32100, CG32104, CG32147, CG32163, CG32176, CG32202, CG3225, CG3226, CG32263, CG32264, CG32267,
CG32276, CG32278, CG32280, CG32281, CG32301, CG32409, CG32428, CG32436, CG32448, CG32473, CG32486, CG32536, CG32537, CG32573, CG32638, CG32679, CG32767, CG32808, CG32814, CG33017, CG33062, CG33090, CG33107, CG33111, CG33144,
CG33158, CG33172, CG33217, CG33298, CG33303, CG33506, CG33635, CG33672, CG33679, CG33774, CG33791, CG33995, CG34012, CG34132, CG34140, CG34159, CG34163, CG34195, CG34199, CG34203, CG34228, CG34242, CG34288, CG34355, CG3436,
CG34376, CG34396, CG34447, CG3500, CG3505, CG3520, CG3527, CG3529, CG3534, CG3548, CG3558, CG3566, CG3625, CG3626, CG3634, CG3651, CG3652, CG3662, CG3698, CG3702, CG3704, CG3735, CG3744, CG3776, CG3777,
CG3803, CG3808, CG3815, CG3817, CG3894, CG3907, CG3909, CG3918, CG4022, CG4036, CG4080, CG4098, CG4199, CG4210, CG42238, CG42260, CG42271, CG42304, CG42306, CG42324, CG42336, CG42340, CG42374, CG4239, CG42455,
CG42496, CG42497, CG42512, CG42518, CG42557, CG42558, CG42613, CG42637, CG42671, CG42676, CG42699, CG42806, CG42813, CG4282, CG42832, CG4294, CG4297, CG43062, CG43191, CG43867, CG4390, CG43954, CG44000, CG44001, CG44088,
CG44194, CG44532, CG44774, CG45049, CG45085, CG4511, CG4565, CG4593, CG4596, CG4617, CG46280, CG46281, CG46311, CG4645, CG4658, CG4678, CG4751, CG4789, CG4820, CG4866, CG4911, CG4927, CG4935, CG4942, CG4949,
CG4951, CG4953, CG4957, CG4970, CG4975, CG4984, CG5003, CG5004, CG5026, CG5056, CG5068, CG5087, CG5104, CG5126, CG5181, CG5191, CG5196, CG5214, CG5235, CG5245, CG5250, CG5262, CG5273, CG5274, CG5276,
CG5377, CG5445, CG5447, CG5466, CG5504, CG5532, CG5543, CG5569, CG5592, CG5641, CG5664, CG5715, CG5721, CG5727, CG5731, CG5742, CG5746, CG5793, CG5805, CG5815, CG5823, CG5828, CG5846, CG5850, CG5854,
CG5886, CG5913, CG5916, CG5961, CG6013, CG6051, CG6073, CG6094, CG6153, CG6163, CG6204, CG6236, CG6276, CG6324, CG6340, CG6409, CG6418, CG6420, CG6425, CG6454, CG6470, CG6567, CG6583, CG6607, CG6610,
CG6621, CG6654, CG6659, CG6664, CG6665, CG6674, CG6683, CG6685, CG6686, CG6689, CG6693, CG6695, CG6700, CG6701, CG6769, CG6805, CG6833, CG6845, CG6923, CG6937, CG6961, CG6962, CG6966, CG6984, CG6985,
CG7044, CG7049, CG7065, CG7071, CG7101, CG7110, CG7130, CG7148, CG7156, CG7183, CG7202, CG7239, CG7326, CG7328, CG7332, CG7386, CG7407, CG7430, CG7457, CG7492, CG7506, CG7518, CG7519, CG7523, CG7536,
CG7544, CG7639, CG7650, CG7655, CG7656, CG7668, CG7706, CG7728, CG7739, CG7744, CG7745, CG7755, CG7766, CG7772, CG7785, CG7824, CG7857, CG7879, CG7889, CG7903, CG7943, CG7945, CG7963, CG7966, CG7970,
CG7974, CG7985, CG7988, CG7990, CG8003, CG8004, CG8026, CG8031, CG8043, CG8060, CG8089, CG8093, CG8135, CG8155, CG8173, CG8188, CG8230, CG8243, CG8272, CG8281, CG8298, CG8300, CG8312, CG8379, CG8388,
CG8389, CG8399, CG8401, CG8414, CG8441, CG8460, CG8475, CG8507, CG8516, CG8526, CG8531, CG8569, CG8620, CG8635, CG8671, CG8675, CG8677, CG8679, CG8765, CG8778, CG8814, CG8818, CG8833, CG8839, CG8858,
CG8860, CG8924, CG8929, CG8939, CG8944, CG9003, CG9018, CG9067, CG9068, CG9084, CG9107, CG9132, CG9166, CG9171, CG9205, CG9231, CG9257, CG9281, CG9330, CG9344, CG9346, CG9356, CG9391, CG9467, CG9536,
CG9588, CG9609, CG9630, CG9662, CG9667, CG9674, CG9705, CG9784, CG9799, CG9801, CG9855, CG9875, CG9886, CG9890, CG9921, CG9933, CG9945, CG9948, CG9953, CG9986, CG9992, chb, Chchd2, Chchd3, Chd1,
Chd3, CheB42c, ChLD3, chm, cib, cic, cid, cindr, Cip4, Cisd2, Ciz1, ck, Cka, ckn, Cks30A, Cks85A, Clamp, Claspin, ClC-b, ClC-c, Clic, CLIP-190, clu, cmb, cn,
Cnb, cnc, Cnep1r2, cni, cno, Cnx99A, Coa7, Coa8, Cog7, comt, Coprox, Coq4, Coq9, Corin, corn, cort, cos, Cox10, COX5A, COX5B, COX7AL, COX7B, COX8, Cp110, Cpes,
Cpr, Cpsf6, Cpsf73, CR31032, CR33319, CR43142, CR43158, CR43671, crb, crc, CrebB, crim, crok, crol, crp, Crtc, Csk, Csl4, CSN6, CSN7, CSN8, CstF50, csul, csw, CtBP,
CtIP, ctp, CtsL1, Cul1, CycA, CycB, CycB3, CycG, CycH, CycY, Cyp40, Cyp6a22, cype, Cypl, cyr, cyst, Cyt-b5, Cyt-c-p, D19A, Dab, Dad1, dare, Dark, Daxx, dbe,
Dbp21E2, Dbp80, dco, DCP1, Dcps, Dcr-1, Dcr-2, DCTN1-p150, DCTN2-p50, DCTN5-p25, Dd, Deaf1, defl, deltaCOP, Dg, Dgkepsilon, dgo, dgt1, dgt2, dgt6, Dhdds, Dhpr, Dhx15, dia, Diap1,
Diap2, Dip-C, DIP2, Dis3l2, Dlc90F, dlg1, Dlg5, Dlic, dlt, DMAP1, dmrt93B, dmt, Dmtn, DnaJ-1, DnaJ-H, DNAlig1, Dnz1, dob, dod, Dolk, dom, dome, dop, Dora, dos,
Dp, Dph4, Dph5, Dpit47, Dpm1, Dpm2, Dpm3, DppIII, dpr19, Drak, Drat, dre4, Drep2, Drice, drk, Droj2, Dronc, drongo, drpr, Drsl1, Drsl6, dsh, Dsor1, dtn, Duba,
DUBAI, dup, dx, Dyb, Dyrk3, e(y)3, E(z), E2f1, ea, Eaf, Eaf6, ear, eas, ebi, Echs1, eco, Edc3, Edem2, eEF1alpha1, eEF1beta, Efr, egh, egl, Egm, eIF2alpha,
eIF2Bbeta, eIF2Bdelta, eIF2Bepsilon, eIF2beta, eIF3d1, eIF3e, eIF3i, eIF3j, eIF3k, eIF3l, eIF4E1, eIF4G2, eIF5B, Eip63E, elg1, elm, Elp1, Elp2, Elp3, Elp5, emb, EMC10, EMC2A, EMC2B, EMC5,
EMC7, EMC8-9, emei, ena, EndoA, EndoB, EndoG, enok, ens, Eogt, Eps-15, epsilonCOP, Ercc1, Ero1L, ERp60, Es2, esc, escl, Etl1, Ets96B, Ets97D, Evi5, ewg, Exo70, Faf2,
Fak, Fancd2, fax, FBgn0014002, FBgn0015393, FBgn0021818, FBgn0026370, FBgn0027885, FBgn0028974, FBgn0030170, FBgn0031821, FBgn0031842, FBgn0032906, FBgn0033356, FBgn0035707, FBgn0035987, FBgn0036660, FBgn0036998, FBgn0038639, FBgn0039450, FBgn0053199, FBgn0082953, FBgn0259704, FBgn0259705, FBgn0259979,
FBgn0260441, FBgn0261353, FBgn0261381, FBgn0263039, FBgn0264740, FBgn0264741, FBgn0264751, FBgn0265182, FBgn0265434, FBgn0266452, FBgn0267727, FBgn0267912, Fbl6, FBXO11, Fbxo42, Fdh, fdl, Fdx2, FeCH, Fem-1, fh, Fib, Fibp, fidipidine, Fim,
Fip1, Fit1, Fkbp59, flfl, fliI, flw, Fpps, frc, frj, Frl, fs(1)h, fs(2)ltoPP43, Fsn, fu, fwd, fy, fzr, fzy, Galk, galla-2, Galphai, gammaSnap1, gammaTub37C, Gapdh1, Gar1,
GatA, GATAd, gb, Gbeta76C, GC1, gcl, Gclc, GCS2alpha, Gdap2, Gdi, gdl, gdl-ORF39, gek, Gem2, Gem3, Gfat2, gig, Gint3, gish, Git, gkt, GLaz, GlcAT-I, Gle1, glec,
GlnRS, glo, Glo1, glu, Glys, GM130, Gmer, GMF, Gnf1, Gnptab, Golgin104, Golgin245, Golgin84, Gos28, Got1, Gp93, gpp, Gprk1, Gprk2, Gr63a, GramD1B, Grasp65, grau, Grip163, Grip71,
Grip84, Grip91, Gs1l, Gtpx, gukh, GXIVsPLA2, Gyc76C, Gyf, H, Hacd1, hang, Hap40, HBS1, Hecw, heix, Hel25E, Hel89B, HemK1, Hen1, HERC2, Hexim, Hil, Hipk, HIPP1, Hira,
His3.3A, His4r, HisRS, Hmbs, Hmgcr, Hmt-1, Hmt4-20, Hmu, hng1, HnRNP-K, Ho, hob, homer, Hou, HP1c, HP5, hpRNA:CR18854, HPS4, Hr78, Hrb27C, Hrb87F, Hrb98DE, hrg, hrm, Hsc70-4,
Hsc70-5, Hsf, Hsl, Hsp60A, Hsp68, HSPBAP1, htt, HUWE1, Hyccin, hyd, Hydr1, Hydr2, hyx, hzg, IBIN, Ice2, icln, if, Ifrd1, IFT52, Ilk, inc, indra, Indy, Ing3,
Ino80, INPP5E, IntS1, IntS11, IntS2, IntS3, IntS6, Invadolysin, IPIP, Ipk1, iPLA2-VIA, Ipp, Ir60b, Ire1, Iru, IscU, Isha, Ist1, Iswi, Itgbn, Itpr, janA, janB, jar, Jasper,
jb, JMJD4, JMJD6, JMJD7, Jon25Bi, JTBR, jub, jumu, Jupiter, kappaB-Ras, kat80, kcc, Kcmf1, Kdm2, Kdm4A, Kdm4B, Kdm5, kdn, Kdsr, Keap1, kel, kermit, key, Khc, Khc-73,
kin17, klar, Klc, Klp68D, Klp98A, kra, kri, KrT95D, krz, ksr, kst, kuk, Kul, kune, kuz, l(1)G0004, l(2)05287, l(2)05714, l(2)09851, l(2)34Fd, l(2)dtl, l(2)gl, l(2)k01209, l(2)k05819, l(2)k09022,
l(2)k09913, l(2)k14505, l(2)SH0834, l(3)05822, l(3)76BDm, l(3)87Df, l(3)psg2, L2HGDH, lace, Lam, Lamp1, Lamtor4, Lamtor5, lap, lark, Larp4B, Las, Lasp, lbk, Letm1, LeuRS, lig, lilli, LIMK1, Lint-1,
Liprin-alpha, Lis-1, Lk6, Lkb1, Lmpt, lncRNA:CR32027, lncRNA:CR32368, lncRNA:CR33963, lncRNA:CR42549, lncRNA:CR42861, lncRNA:CR43287, lncRNA:CR43686, lncRNA:CR43830, lncRNA:CR44068, lncRNA:CR44092, lncRNA:CR44103, lncRNA:CR44209, lncRNA:CR44294, lncRNA:CR44299, lncRNA:CR44417, lncRNA:CR44458, lncRNA:CR44517, lncRNA:CR44518, lncRNA:CR44556, lncRNA:CR44784,
lncRNA:CR44809, lncRNA:CR44826, lncRNA:CR44895, lncRNA:CR44966, lncRNA:CR45036, lncRNA:CR45221, lncRNA:CR45474, lncRNA:CR45632, lncRNA:roX2, Lnpk, Lpin, Lrch, LRP1, LRR, Lrrk, LSm1, LSm7, lt, LTV1, lute, lwr, LysRS, Lztr1, Mad, Mad1,
mahj, Map205, Map60, MAPk-Ak2, Mapmodulin, Marcal1, Marf, mars, mask, Mat1, Mat89Ba, mats, Max, mbc, MBD-like, MBD-R2, mbf1, Mbs, Mccc1, Mcm10, Mcm6, MCPH1, Mcr, MCTS1, mdlc,
Med, MED1, MED10, MED11, MED15, MED16, MED19, MED20, MED22, MED23, MED24, MED27, MED4, MED8, MED9, Mef2, mEFG1, mei-41, mei-P22, mei-S332, mei-W68, Meics, meigo, Meltrin, Membrin,
Men-b, Mer, MESR6, Mettl2, Mettl3, Mettl5, mew, mfrn, MFS10, MFS16, mh, Mhcl, mib1, Mic26-27, Mical, MICAL-like, MICU1, mim, Mink, mip120, mip40, mir-303, mir-308, mir-3643, mir-4910,
mir-4918, mir-4949, mir-4957, mir-4974, mir-4980, mir-9384, mir-982, Mis12, Mkp, MKP-4, Mkrn1, mld, mldr, Mlf, Mlh1, mms4, mmy, Mnt, Moca-cyp, mod, mod(mdg4), moi, Mondo, mop, mor,
mora, morgue, Mpc1, Mpcp2, Mppe, Mps1, MRG15, Mrm2, MRP, mRpL13, mRpL15, mRpL16, mRpL22, mRpL34, mRpL37, mRpL48, mRpL50, mRpL55, mRpS16, mRpS21, mRpS22, mRpS23, mRpS30, mRpS31, mRpS6,
Msh6, msl-2, msl-3, msn, Msp300, msps, Mst85C, Mtch, mtd, mTerf3, MTF-1, mtgo, mthl1, mthl7, Mtpalpha, mts, mtsh, mu2, mub, muc, Mul1, mura, mus301, mus81, Muted,
Mvd, Mvk, Myd88, Myo31DF, mys, Mys45A, Myt1, N, Naa20A, Naa35, Naa40, Naa60, Nacalpha, Nadk1a, Nadk1b, Nak, Nap1, NaPi-III, Naprt, Nasp, Naxe, nbs, NC2beta, ncd, nclb,
Ncoa6, ND-13A, ND-39, ND-ACP, ND-B14, ND-B15, ND-B16.6, ND-B17, ND-B17.2, ND-MWFE, ND-PDSW, ND-SGDH, Ndc1, Nedd4, nej, Nelf-E, Neos, Nep7, Nepl3, nero, nes, neur, Neurl4, Nf-YC, Nf1,
Nhe3, NHP2, NiPp1, Nipped-B, NKAIN, Nle, nmd, Nmdmc, Nmt, Nnf1a, Nnf1b, Noa36, Noc1, Noc3, nod, noi, nonA-l, Nop10, Nop17l, Nop56, Nopp140, not, Not1, Not11, Nprl2,
Nprl3, Nrx-1, Nrx-IV, Ns2, Nse1, nSMase, nst, Nt5c, Ntan1, Ntf-2r, Nthl1, NTPase, NtR, Nubp1, NUCB1, nudC, nuf, Nuf2, Nufip, Nup107, Nup153, Nup154, Nup160, Nup214, Nup35,
Nup37, Nup43, Nup44A, Nup54, Nup75, Nup93-1, Nup93-2, Nup98-96, Nxf3, Nxt1, oaf, Obp93a, Ocrl, Oda, Oga, Ogdh, okr, omd, Opa1, opm, Or67b, Orc5, ORMDL, Osbp, Oseg1,
OstDelta, ox, oxt, p23, P32, p47, P5cr, P5cr-2, pAbp, pad, Paf-AHalpha, Paip1, Pak3, Pal1, pall, PAN2, PAN3, papi, Papst2, par-1, par-6, Parg, pasha, Past1, Patsas,
pav, pbl, Pc, Pcf11, pck, Pcl, Pcmt, pcs, pcx, PDCD-5, Pde9, Pdha, Pdhb, pds5, Pdss2, Pdxk, PDZ-GEF, Pect, PEK, pelo, peng, Pex14, Pex16, Pex19, Pex3,
Pex6, Pez, Pfdn2, Pfdn6, Pgant5, Pglym78, PGRP-LD, Phae1, Phax, Phb2, Phf5a, PI31, Pi3K92E, Pi4KIIIalpha, pic, Piezo, Pif1A, Pif1B, PIG-A, PIG-B, PIG-C, PIG-T, PIG-Wa, pigeon, Pih1D1,
pim, Pink1, pins, Pis, piwi, Pka-C1, Pka-C3, Pka-R2, pkaap, Pkn, Plc21C, Plekhm1, Pli, pll, plx, Pmi, Pmm2, PMP34, Pms2, PNKP, PNPase, pns, pnut, PNUTS, Poc1,
pod1, poe, POLDIP2, PolE2, PolG1, PolH, polo, PolQ, Polr1F, Polr1H, Polr2D, Polr2E, Polr2G, Polr2H, Polr2I, Polr2K, Polr2L, Polr2M, Polr3A, Polr3C, Polr3E, Polr3I, Polr3K, PolZ1, pont,
porin, POSH, Pp1-Y1, Pp2A-29B, Pp2B-14D, Pp2C1, ppan, Ppcdc, PpD3, ppk5, PPO3, PPP4R2r, pps, PpV, PQBP1, prage, PRAS40, prel, Prestin, promL, ProRS-m, Prosalpha2, Prosalpha4, Prosbeta1, Prosbeta3,
Prosbeta4, Prosbeta5, Prosbeta6, Prosbeta7, Prp18, Prp3, Prp31, Prp38, Prp4k, Prp8, Prx3, Prx4, Psf3, Psi, PSMG1, Psn, pst, PTP-ER, Ptp4E, Ptp52F, Ptp61F, Ptpa, Ptpmeg, puc, puf,
pum, puml, Pus1, Pus10, Pus7, put, pygo, Pyroxd1, QIL1, qkr54B, r-l, Rab14, Rab21, Rab23, Rab26, Rab4, Rab5, Rab6, RabGGTa, Rac1, Rack1, Rad23, Rad9, Rala, RalGPS,
Ran, Ranbp16, ras, Ras64B, RasGAP1, raskol, Rassf, RASSF8, Rat1, Ravus, raw, Rbf, Rbp1, Rca1, Rcd-1, Rcd5, rdgBbeta, ReepA, Remo, retm, RfC38, RfC4, RFeSP, rg, rgr,
Rhau, rhea, Rheb, rho-4, rho-7, Rho1, RhoGAP100F, RhoGAP15B, RhoGAP19D, RhoGAP54D, RhoGAP68F, RhoGAP71E, RhoGAP92B, RhoGAP93B, RhoGDI, RhoGEF3, RhoGEF4, RhoU, ric8a, rictor, Rim2, Rint1, RIOK2, Rip11, Ripalpha,
Rm62, RNASEK, RNaseZ, Rnb, Rnf11, Rnf146, RNF220, Rnp4F, RnpS1, RnrL, ro, Roc1a, rod, Roe1, Root, Rop, roq, RpL11, RpL13A, RpL14, RpL17, RpL18, RpL19, RpL22, RpL23,
RpL24, RpL24-like, RpL27, RpL27A, RpL29, RpL3, RpL31, RpL32, RpL35A, RpL37-1, RpL37A, RpL40, RpL5, RpL6, RpL7, RpL7A, RpL8, RpL9, RpLP0, RpLP1, RpLP2, Rpn1, Rpn10, Rpn13, Rpn2,
Rpn7, Rpn8, Rpn9, Rpp21, Rpp30, RpS11, RpS13, RpS14a, RpS15, RpS15Aa, RpS16, RpS17, RpS19b, RpS20, RpS21, RpS23, RpS25, RpS26, RpS27, RpS3, RpS4, RpS5a, RpS8, RpS9, Rpt4,
Rrp42, Rrp47, Rtel1, Rtnl1, Rtnl2, rtv, rudhira, rush, rux, S1P, S6k, S6KL, Sap-r, Sap130, Sap30, Sar1, Sara, Sas-4, Sas-6, sav, sax, sba, Sc2, scaf6, SCaMC,
SCAR, SCCRO, Sce, Scgbeta, Schip1, schlank, scra, scramb1, scramb2, scrib, ScsbetaG, scu, Sdc, SdhA, SdhB, SdhC, Sec13, Sec24AB, Sec3, Sec31, Sec6, Sec61alpha, Sec61beta, Sec63, Sec71,
Sec8, SecS, sei, Sem1, Sema1a, Sema1b, Septin1, Septin2, Septin4, Serinc, Set2, Set8, Setd3, Setx, SF2, Sf3b1, Sf3b6, Sfxn2, Sgf11, Sgf29, sgg, sgl, sgll, Sgt, Sh3beta,
SH3PX1, Shark, Shc, shot, shrb, sick, sigmar, Sik3, Sil1, sima, simj, Sin1, Sin3A, sinu, sip2, sip3, Sirt1, Sirt6, siz, Sk2, skd, SKIP, Skp2, SkpA, SkpB,
Slbp, Slc25A46a, Slh, sli, Slik, slim, sll, slmo, smash, SMC1, SMC2, SMC6, SmD2, SmE, SmF, smg, Smg6, smo, Smox, Sms, Smyd4-4, Smyd5, sncRNA:204, sncRNA:641, sncRNA:649,
sncRNA:CR43603, SNF4Agamma, Snm1, Snoo, snoRNA:229, snoRNA:2R:9445205, snoRNA:2R:9445410, snoRNA:Edc3-a, snoRNA:M, snoRNA:Me18S-C1096, snoRNA:Me18S-C1831, snoRNA:Me28S-A774b, snoRNA:Me28S-C2645a, snoRNA:Me28S-C2645b, snoRNA:Me28S-C2645c, snoRNA:Me28S-G2173, snoRNA:Me28S-G3081a, snoRNA:Me28S-G3253, snoRNA:Me28S-G3255a, snoRNA:Me28S-G980, snoRNA:Me28S-U2134a, snoRNA:Me28S-U2134b, snoRNA:Or-aca5, snoRNA:Psi18S-1295, snoRNA:Psi28S-1153,
snoRNA:Psi28S-1175a, snoRNA:Psi28S-1232, snoRNA:Psi28S-2444, snoRNA:Psi28S-2562, snoRNA:Psi28S-2949, snoRNA:Psi28S-3327a, snoRNA:U49:66Da, Snrk, snRNP-U1-70K, snRNP-U1-C, SNRPG, Snup, Snx1, Snx16, Snx17, Socs36E, Sod1, sol, solo, Sos, sotv, sp3, Spase12, Spase22-23, spdi,
SpdS, Spec2, spel1, spen, spg, spin, spirit, Sply, Spn, spn-F, Spn55B, SppL, Spred, Spt, Spt-I, spt4, Spt5, Spt6, sqh, squ, sra, Sras, Src42A, SREBP, srl,
Srp54, Srp72, Srp9, Srrm234, Sry-alpha, Sry-beta, Ssdp, ssp2, Ssrp, sta, Stam, Start1, stas, stau, stc, ste24a, Stim, Sting, stl, stmA, strat, Strip, Strump, stx, Su(fu),
su(Hw), Su(Tpl), Su(var)2-10, Su(var)2-HP2, Su(var)3-3, Su(var)3-7, Su(z)12, sub, Sulf1, Surf1, Surf6, Svil, swa, Swip-1, Swt1, Sxl, Syb, syd, Synd, Syngr, Synj, Syx13, Syx16, Syx18, Syx6,
Syx8, T48, Tab2, tacc, Taf1, Taf12, TAF1B, Taf4, Taf5, Taf6, Tailor, Taldo, tamo, Tango14, Tango2, Tango5, Tango6, Tango9, Tao, tapas, Tapdelta, Tasp1, Tbc1d15-17, Tbc1d22, TBC1D5,
Tbc1d8-9, Tbcd, Tbce, TBPH, Tcs1, Tcs3, Tcs4, Tctp, Tdrd3, tea, tefu, temp, Tes, tex, TfIIA-L, TfIIA-S, TfIIEalpha, TfIIS, tgo, Tgs1, Tgt, TH1, tho2, thoc5, thoc7,
thr, ThrRS, Tif-IA, Tim10, tinc, Tis11, Tlk, Tm1, TM9SF4, Tmem131, Tmem214, TMEM216, Tmem43, Tmep, tmod, Tnks, Tnpo, tok, Tom40, Tom7, Top1, Top3beta, Topors, tos, TppII,
Tpst, tra, trbd, trbl, Trf, Trf2, Trf4-1, trio, Trm7-32, Trmt112, tRNA:Gly-TCC-1-2, tRNA:Leu-TAA-2-1, tRNA:Met-CAT-1-1, trr, Trs20, Trs31, trx, Tsen2, Tsen54, Tsf2, Tsp, Tsp26A, Tsp42Ed, Tsp42Ee, Tsp96F,
Ttd14, tth, TTLL12, ttm50, tty, tub, tum, tun, twe, twf, twr, twy, Txl, TyrRS, tzn, Uba1, Uba2, Uba3, Ubc4, UbcE2H, Ube4A, Ube4B, Ubi-p63E, UBL3, Ublcp1,
Ubqn, Ubr3, Uev1A, Ufd1, Ufl1, Ugalt, Uggt, Ugt316A1, Uhg1, Uhg3, Uhg4, Ulp1, unc-119, unc-5, Unc-76, Unc50, Upf2, upSET, Uqcc1, UQCR-6.4, UQCR-C2, UQCR-Q, uri, Usf, Usp15-31,
Usp2, Usp20-33, Usp47, Usp5, Uxs, uzip, ValRS, Vamp7, Vang, vas, Vav, veli, Veneno, Vha100-1, Vha100-2, Vha26, VhaAC45, VhaM9.7-b, Vhl, vib, vih, vimar, vito, vlc, vls,
vnc, Vps16B, Vps20, Vps25, Vps28, Vps4, Vps50, Vps60, vret, Vrp1, vsg, Vta1, Vti1a, wac, wap, wapl, wash, WASp, wcy, wdb, Wdr24, Wdr62, WDR79, Wdr81, Wdr92,
wds, wech, Wee1, wls, wnd, woc, WRNexo, wuho, wus, x16, Xbp1, xit, Xpac, Xpd, Xxylt, Yeti, YL-1, Ypel, yrt, ZAP3, ZC3H3, zda, Zdhhc8, zetaCOP, Zfrp8,
Zip102B, Zip88E, ZIPIC, Ziz, Zn72D, ZnT49B, ZnT63C, ZnT77C, zpg, Zpr1, zuc, Zwilch, Zyx
